PRC1 complex
Arabidopsis thaliana, Gene Ontology annotations

A multiprotein complex that mediates monoubiquitination of lysine residues of histone H2A (lysine-118 in Drosophila or lysine-119 in mammals). The complex is required for stable long-term maintenance of transcriptionally repressed states and is involved in chromatin remodeling.

Identifier: GO:0035102
Synonyms: Polycomb repressive complex 1
Parent terms: is a nuclear ubiquitin ligase complex; is a PcG protein complex
Aspect: cellular component
Evidence codes: IBA biological aspect of ancestor; IMP mutant phenotype; IPI physical interaction

Genes annotated directly (3):
- AT3G63270 (nuclease): part of, IMP PMID:22837357; IMP PMID:26642436; IBA
- RING1A (RING 1A): part of, IPI with CLF, TFL2 PMID:19097900; IPI with TFL2 PMID:19097900; IBA
- RING1B (RING 1B): part of, IPI with CLF, TFL2 PMID:19097900; IPI with TFL2 PMID:19097900; IBA
